nucleotidase activity
Candida dubliniensis CD36, Gene Ontology annotations

Catalysis of the reaction: a nucleotide + H2O = a nucleoside + phosphate.

Identifier: GO:0008252
Parent terms: is a phosphatase activity
Child terms with annotated genes: 3'(2'),5'-bisphosphate nucleotidase activity (1)
Aspect: molecular function
Evidence codes: IEA electronic annotation

Genes annotated directly (2):
- PHO100 (Pho100p): enables, IEA
- PHO2 (uncharacterized protein): enables, IEA

Further genes annotated to more specific terms (1):
HAL21
